Gene list: b-cell
Species: Homo sapiens
Database: Harmonizome dataset Phosphosite Textmining Biological Term Annotations
Set type: biological term
Association: protein-biological term associations by occurrence of biological term in abstracts of publications describing phosphosite on protein
Measurement: association by text-mining

Genes (68):
- AICDA (activation induced cytidine deaminase)
- AKT1 (AKT serine/threonine kinase 1)
- AKT1S1 (AKT1 substrate 1)
- ATF2 (activating transcription factor 2)
- BAD (BCL2 associated agonist of cell death)
- BCL10 (BCL10 immune signaling adaptor)
- BCL2 (BCL2 apoptosis regulator)
- BCL2L11 (BCL2 like 11)
- BCL6 (BCL6 transcription repressor)
- BMF (Bcl2 modifying factor)
- BRAF (B-Raf proto-oncogene, serine/threonine kinase)
- BTK (Bruton tyrosine kinase)
- CARD11 (caspase recruitment domain family member 11)
- CCND3 (cyclin D3)
- CD19 (CD19 molecule)
- CD79A (CD79a molecule)
- CDKN1B (cyclin dependent kinase inhibitor 1B)
- CHEK2 (checkpoint kinase 2)
- CREB1 (cAMP responsive element binding protein 1)
- CREM (cAMP responsive element modulator)
- DCK (deoxycytidine kinase)
- EGFR (epidermal growth factor receptor)
- EIF4EBP1 (eukaryotic translation initiation factor 4E binding protein 1)
- ERBB2 (erb-b2 receptor tyrosine kinase 2)
- ERBB3 (erb-b2 receptor tyrosine kinase 3)
- ETS1 (ETS proto-oncogene 1, transcription factor)
- FCGR2A (Fc gamma receptor IIa)
- FCGR2B (Fc gamma receptor IIb)
- FCGR2C (Fc gamma receptor IIc (gene/pseudogene))
- FCRL4 (Fc receptor like 4)
- GCSAM (germinal center associated signaling and motility)
- GSK3B (glycogen synthase kinase 3 beta)
- GTF2I (general transcription factor IIi)
- H2AX (H2A.X variant histone)
- H2BC15 (H2B clustered histone 15)
- H3-3B (H3.3 histone B)
- IBTK (inhibitor of Bruton tyrosine kinase)
- IL6ST (interleukin 6 cytokine family signal transducer)
- ITPR1 (inositol 1,4,5-trisphosphate receptor type 1)
- JUN (Jun proto-oncogene, AP-1 transcription factor subunit)
- LILRB2 (leukocyte immunoglobulin like receptor B2)
- LIME1 (Lck interacting transmembrane adaptor 1)
- LYN (LYN proto-oncogene, Src family tyrosine kinase)
- MAPK1 (mitogen-activated protein kinase 1)
- MAPK3 (mitogen-activated protein kinase 3)
- MCTS1 (MCTS1 re-initiation and release factor)
- MTOR (mechanistic target of rapamycin kinase)
- PARP1 (poly(ADP-ribose) polymerase 1)
- PDPK1 (3-phosphoinositide dependent protein kinase 1)
- PIK3AP1 (phosphoinositide-3-kinase adaptor protein 1)
- PLCG1 (phospholipase C gamma 1)
- PLCG2 (phospholipase C gamma 2)
- PTEN (phosphatase and tensin homolog)
- RASGRP1 (RAS guanyl releasing protein 1)
- RASGRP3 (RAS guanyl releasing protein 3)
- REL (REL proto-oncogene, NF-kB subunit)
- RPS6 (ribosomal protein S6)
- RPS6KB1 (ribosomal protein S6 kinase B1)
- SLAMF1 (signaling lymphocytic activation molecule family member 1)
- STAT3 (signal transducer and activator of transcription 3)
- STAT6 (signal transducer and activator of transcription 6)
- SWAP70 (switching B cell complex subunit SWAP70)
- SYK (spleen associated tyrosine kinase)
- TOB1 (transducer of ERBB2, 1)
- TP53 (tumor protein p53)
- WAS (WASP actin nucleation promoting factor)
- XIAP (X-linked inhibitor of apoptosis)
- ZAP70 (zeta chain of T cell receptor associated protein kinase 70)
